# POPLITEAL PTERYGIUM SYNDROME, LETHAL TYPE

Organism: Homo sapiens
Source: DisGeNET, all sources
Class: Disease or Syndrome

Score 0.3 or more (1):
RIPK4

Score below 0.1, mostly text-mined (28):
- IRF6 (interferon regulatory factor 6)
- NGF (nerve growth factor)
- ADCYAP1 (adenylate cyclase activating polypeptide 1)
- ADCYAP1R1 (ADCYAP receptor type I)
- ALB (albumin)
- DST (dystonin)
- CHUK (component of inhibitor of nuclear factor kappa B kinase complex)
- KLF6 (KLF transcription factor 6)
- CRH (corticotropin releasing hormone)
- CRHR2 (corticotropin releasing hormone receptor 2)
- DIO1 (iodothyronine deiodinase 1)
- DIO2 (iodothyronine deiodinase 2)
- DUSP2 (dual specificity phosphatase 2)
- GJB2 (gap junction protein beta 2)
- GUCY2C (guanylate cyclase 2C)
- MMP9 (matrix metallopeptidase 9)
- NPR3 (natriuretic peptide receptor 3)
- PCNA (proliferating cell nuclear antigen)
- ABCB1 (ATP binding cassette subfamily B member 1)
- CCL7 (C-C motif chemokine ligand 7)
- CCL21 (C-C motif chemokine ligand 21)
- SPP1 (secreted phosphoprotein 1)
- TAC1 (tachykinin precursor 1)
- EZR (ezrin)
- WNT11 (Wnt family member 11)
- PSMG1 (proteasome assembly chaperone 1)
- NCOR2 (nuclear receptor corepressor 2)
- MZB1 (marginal zone B and B1 cell specific protein)

UMLS: C1849718
